ABarpaapap
Caenorhabditis elegans, WormBase anatomy annotations

embryonic cell

Identifier: WBbt:0006375
Parent terms: is a embryonic cell

Genes expressed here (4):
- nhr-2 (Nuclear hormone receptor family member nhr-2): uncertain, WBPaper00002779
- hcp-3 (Histone H3-like centromeric protein hcp-3): uncertain, WBPaper00005281
- elt-6 (Transcription factor elt-6): WBPaper00004833
- egl-18 (Putative transcription factor egl-18): WBPaper00004833

Genes expressed here: WBPaper00040986 (6):
- C25D7.10 (TPT domain-containing protein)
- ceh-21 (Homeobox protein ceh-21)
- ceh-41 (Homeobox domain-containing protein)
- lin-26 (Transcription factor lin-26)
- saeg-2 (Suppressor of activated egl-4 protein 2)
- unc-130 (Forkhead box protein unc-130)

Genes expressed here: enriched, WBPaper00061340 (300):
aagr-4, aass-1, acbp-3, acdh-11, acdh-12, acn-1, aco-1, acox-1.1, acox-1.2, acs-5, acsd-1, aldo-2, alh-10, asns-2, B0205.4, B0361.9, B0365.9, B0393.5, best-14, best-8, bus-18, bus-6, C01H6.8, C05C8.7, C06C3.4,
C07A4.2, C09F9.2, C17C3.1, C26B9.3, C26F1.1, C29E4.15, C31C9.7, C39B10.7, C44C1.1, C47E12.13, C48E7.1, C55A6.6, cal-5, cbl-1, ced-1, ceeh-1, cest-24, cest-33, cht-1, chw-1, cki-2, clec-1, clec-196, clec-78, col-121,
col-158, col-76, cpg-20, cpg-24, cpg-8, cpn-2, cpt-4, ctg-1, ctl-2, ctsa-3.2, cuti-1, cutl-2, cyn-6, cyp-13A10, cyp-13B1, cyp-13B2, cyp-29A2, cyp-34A1, cysl-2, D1005.2, D1014.2, daf-22, dao-3, dbd-2, dct-6,
dhhc-4, dhs-21, dhs-27, dhs-28, dhs-4, dnj-20, dpy-10, dpy-11, dpy-14, dpy-17, dpy-2, dpy-3, dpy-7, drd-1, dsl-3, dsl-6, E04F6.6, ech-8, elt-3, erp-44.2, F11E6.9, F15B9.8, F17C8.9, F26E4.3, F27D9.7,
F31C3.6, F32H2.6, F37C4.4, F38B7.2, F40A3.2, F40H3.3, F41C3.2, F44E2.4, F46E10.2, F46F11.7, F46G11.6, F46H5.7, F48D6.4, F48F7.3, F53B3.5, F53F1.2, F55C9.3, F55C9.5, F57B9.1, F58B6.1, F58H10.1, fasn-1, faxc-1, fbn-1, fbxa-46,
fig-1, fkb-3, fkb-7, fln-2, glam-3, gly-6, gmap-1, gpdh-1, gpdh-2, grsp-3, gst-12, gst-20, gst-42, gtnt-2, gtnt-29, gtnt-51, H40L08.2, H41C03.1, hacl-1, hadb-1, ham-2, hch-1, hgo-1, him-8, hsp-25,
hum-4, hxk-1, idh-1, idpp-16, ifa-3, ifb-1, igdb-3, ins-33, ins-34, inx-12, inx-13, inx-5, K02E10.4, K03B8.8, K07B1.4, K08H2.7, K09G1.1, K10D3.6, K11H12.7, kynu-1, lact-5, lact-8, lam-3, let-4, let-653,
let-805, lfe-2, lips-10, lpr-7, lrp-1, M03A1.8, mab-21, maoc-1, mca-2, mcu-1, mecr-2, mfsc-1, mlt-11, mlt-8, mup-4, nab-1, nac-1, nhr-145, nhr-152, nhr-163, nhr-22, nhr-221, nhr-263, nhr-34, nhr-62,
nhr-94, nhr-97, nhx-1, nhx-3, nlp-31, nnt-1, noah-1, noah-2, npr-42, nsy-4, pah-1, pals-1, pax-3, pcbd-1, pdi-2, pgm-2, phlp-2, pmp-2, pmpl-1, pmt-2, pod-2, prx-12, prx-13, prx-14, prx-2,
prx-3, prx-5, prx-6, ptr-1, ptr-23, ptr-25, qdpr-1, R05D3.9, R05H11.2, R12C12.5, R148.5, ras-2, ret-1, rml-3, rml-4, rml-5, sdz-8, sma-1, spin-1, sqt-3, sra-34, srlf-31, sru-20, str-31, sym-1,
T01D1.8, T05E12.8, T09F5.1, T14B4.5, T19B10.5, T19C4.1, T20B3.1, T24C12.3, T25B9.1, T28C6.8, tag-10, tag-273, tbx-11, tdo-2, tep-1, ttr-20, txdc-12.1, txdc-12.2, ugt-25, ugt-58, ugt-60, unc-52, vab-19, vab-3, VC5.2,
ven-1, vgln-1, W04H10.6, W09D6.5, wrt-10, Y102A11A.5, Y106G6D.8, Y110A2AL.4, Y23H5B.8, Y38H8A.1, Y41D4B.6, Y41G9A.10, Y41G9A.5, Y45F10A.7, Y45F10B.59, Y51H4A.24, Y54E5A.8, Y55B1BL.1, Y57G11C.31, Y58A7A.2, Y73C8B.3, zig-3, zip-12, ZK402.3, ZK669.2
